Organism: Gallus gallus
Source: Gene Ontology annotations
Aspect: biological process
Evidence codes: IEA electronic annotation

Genes annotated directly (1):
- VCL (vinculin): involved in, IEA

GO term: regulation of protein localization to adherens junction
Any process that modulates the frequency, rate or extent of protein localization to adherens junction. An adherens junction is a cell-cell junction composed of the epithelial cadherin-catenin complex at which the cytoplasmic face of the plasma membrane is attached to actin filaments.
Identifier: GO:1904702
Synonyms: regulation of protein localisation in cell-cell adherens junction; regulation of protein localisation to cell-cell adherens junction; regulation of protein localization in cell-cell adherens junction
Parent terms: is a regulation of protein localization to cell-cell junction
Regulates: regulates protein localization to adherens junction
